Ghosal hematodiaphyseal dysplasia syndrome
Homo sapiens, Enrichr library Rare Diseases AutoRIF ARCHS4 Predictions

Set type: genes associated with a disease
Resource: https://amp.pharm.mssm.edu/geneshot/

Genes (200):
MAT1A, SLCO1B1, MAN2B1, HCK, FGL1, CYP8B1, UNC93B1, STAT6, IL6R, VSIR, IL17RA, IRF5, MTND4P20, AGXT, C8B, LCP1, SLC15A3, CYTH1, ORM2, MYD88, C1RL, CSF1R, CYP4F3, ARHGAP9, FMNL1,
PRKCD, PILRA, EMILIN2, GNMT, PLEKHO2, AQP9, FCN2, UGT1A4, CCR1, THEMIS2, SLC25A47, LSP1, SAA4, IRAK3, TDO2, HCLS1, ARAP1, C1R, ACSM5, CFP, C9, H6PD, CTSS, SPI1, HAO1,
FCGRT, TNFRSF1B, PLG, CFHR4, DOK3, LGALS9, LILRB2, ADAM8, AFM, ARRB2, PAH, HLA-A, APOF, APOA5, IFI30, DPYS, UROC1, CD14, PLEKHO1, CPB2, ARHGAP45, C8A, PTPN6, MBL2, SDS,
PLGLB2, LYN, WIPF1, TCIRG1, PARVG, WDR81, ARHGAP4, ADH4, RASSF5, CD302, SMAP2, SASH3, TLR2, C4BPA, LRG1, CYP2E1, MGAT1, HPX, NCKAP1L, SLC22A1, RELT, GMIP, STXBP2, CFHR2, BCL3,
PPP1R18, NADK, TPP1, AOX1, CSK, CYBB, ALOX5, C6, CD68, MYO1G, NCF4, AOAH, TYROBP, PIK3AP1, C3P1, ARG1, F9, IL4R, CD4, C1S, ITIH1, ADGRE2, SIGLEC9, RIN3, ABCB11,
UGT2B7, TLN1, TBC1D2B, SYK, TGFB1, GNAI2, RHOG, CYTH4, CFHR3, NFAM1, ITIH4, SECTM1, VASP, GPSM3, PTAFR, MYO1F, TAT, PLCB2, MPEG1, TNFRSF14, CYP2C9, KLF13, TOM1, HLA-DRB1, CYP4A11,
AKR1C4, GRN, HLA-B, RP5-966M1.6, SLC2A2, ELF4, FGA, HLA-E, NPL, MYO9B, HPR, LAPTM5, OSCAR, STX11, PSAP, IL1R1, ARSA, C5AR1, FERMT3, NOD2, ADH1A, CTDSP1, DOCK2, CD53, CTSZ,
HSD17B6, ARHGAP30, ITGAX, AIF1, FGB, TFEB, SH3BP1, FGR, PIK3R5, HAO2, TNIP1, APBB1IP, LRRC25, TMEM127, WAS, ORM1, NCF2, LILRB3, GYS2, ANGPTL3, TLR8, CFHR5, APOBR, CYP2C8, PPM1M
